Q8CBY1 interaction RNA genes from RNAct
Homo sapiens, Enrichr library Enrichr Users Contributed Lists 2020

Set type: gene lists contributed by users
Resource: https://maayanlab.cloud/Enrichr

Genes (671):
AARD, ABHD17A, ABHD17B, ABLIM1, ACTR3B, ACVR2B, ADAP1, ADGRB1, ADGRB2, ADRA1D, AGAP3, AGPAT2, AGPAT5, AKT1S1, AMER2, AMIGO1, ANAPC11, ANKRD28, ANKRD40, ANKRD60, AP1AR, APCDD1, ARHGAP22, ARHGDIA, ARHGDIG,
ARL2BP, ARTN, ARX, ASF1A, ASMT, ASPSCR1, ATOH7, ATP1B3, AZIN2, B3GAT1, B3GAT3, B4GALT2, B4GALT7, BABAM2, BASP1, BCKDHB, BCL7B, BCL7C, BIN1, BOD1, BOD1L2, BOK, BRSK2, BRWD1, BTF3,
BZW1, C1QL1, C1QTNF5, C2CD4B, C2CD4D, CAAP1, CABP1, CACFD1, CACNG8, CADM1, CADM4, CALM3, CAMSAP1, CAPNS1, CARNMT1, CASP9, CBLN1, CCDC122, CCDC50, CCDC9, CCM2, CCM2L, CCNA1, CCND3, CCSAP,
CCZ1, CCZ1B, CD320, CD63, CDC14B, CDC14C, CDC42BPG, CDK9, CDKN2C, CDR2, CDS2, CDV3, CEBPB, CENPV, CGREF1, CHMP4B, CHMP4BP1, CHRNA5, CHTF8, CIB1, CITED2, CLDN10, CLDND1, CLEC2L, CLK2,
CLN6, CLPTM1L, CNNM3, CNOT6L, COPS6, COQ10A, CPE, CPSF4, CREBL2, CREM, CRIM1, CRIP2, CRK, CRLF1, CSNK1G2, CTBP1, CTDNEP1, CTNND2, CXXC4, CYP26A1, DAPK3, DAZAP1, DBP, DCAF15, DDA1,
DDX43, DEAF1, DEDD, DENND1B, DENND5A, DERPC, DET1, DHRS13, DLG1, DLX4, DMWD, DNAJB2, DNPEP, DNTTIP1, DPF1, DRAP1, DTNB, DTNBP1, DUSP5, DUSP7, DUT, DVL1, DVL1P1, DYNC1I1, DYRK1A,
E2F1, E2F4, E2F5, E2F6, EBAG9, EBF4, ECI1, EED, EFCC1, EFEMP2, EFHD2, EFNA2, EFNA3, EGLN2, EGR3, EGR4, EI24, EID2, EIF2AK3, EIF4E2, EIF4EBP1, EIF5A, EIF5AL1, ELF2, ELL2,
EMID1, EMX1, EN1, ENDOG, ENHO, EPB41L4B, EPCAM, EPOP, EVL, EVX2, EXOSC6, EYA2, FAM117A, FAM120A, FAM168B, FAM174A, FAM181B, FAM204A, FAM220A, FAM220BP, FAM241A, FAM3C, FAM89A, FAM89B, FANK1,
FBLL1, FBXO6, FCHO2, FEZF2, FGF18, FGF2, FGF20, FKBP8, FOXA2, FOXC1, FOXD2, FOXD3, FOXK2, FOXN3, FRAT2, FRS3, FUS, FXYD1, FZD9, G6PC3, GAL3ST1, GALNT10, GALNT12, GAS1, GAS2L1,
GAS7, GATAD1, GDF7, GFRA4, GJC1, GKAP1, GLRX2, GLRX5, GLT8D1, GLTP, GNA13, GNAI2, GNAQ, GNAS, GNG13, GPR12, GPR137C, GPR27, GRB2, GRIN2D, GRK2, GSK3A, GSKIP, GSX2, GTF2A2,
GTPBP2, GUF1, GUK1, GXYLT1, HABP4, HDAC2, HDGF, HECA, HMGN3, HMX1, HNRNPA0, HNRNPD, HNRNPL, HOMER3, HOXA13, HOXA4, HOXB3, HOXC13, HOXC8, HOXD8, HOXD9, HRH3, HSD17B11, HSPB1, HSPD1,
HTRA4, IARS2, ICA1, IER5L, IFFO2, IGFBP3, IHH, IL17D, IL17RD, IL3RA, ILDR2, ILK, INO80B, INSC, INTS11, IP6K1, IRAK1, IRF2BP2, IRX1, IRX4, ISCU, ISOC1, ITPKA, JAG2, JDP2,
JMY, KANSL1L, KANSL2, KAT2B, KCMF1, KCNA7, KCNC3, KCNMB4, KCNQ5, KCTD15, KCTD9, KDM2A, KHDRBS3, KLHL22, KLHL25, KLHL35, KMT5A, KRAS, LACTB, LDB1, LEMD2, LMO2, LPCAT4, LRFN1, LRRC1,
LRRC4B, LRRC75A, LSM14B, LSM4, MACROD1, MACROD2, MAD2L2, MAF, MAFA, MAPK1, MAPK13, MAPK14, MAPK3, MAPKAP1, MAPKAPK5, MARVELD2, MAST2, MAT2B, MAZ, MBD2, MBD3, MCAT, MEF2A, MFRP, MICU2,
MICU3, MIPEP, MKRN1, MKRN4P, MNMIP1, MNX1, MOCS3, MOGS, MON2, MRPS7, MSANTD2, MSANTD3-TMEFF1, MSI2, MSL2, MSTO1, MTA3, MTCH1, MTHFD2L, MTM1, MTOR, MXD4, MXRA7, MYPOP, NAA20, NANS,
NDUFAF6, NECAB2, NECTIN3, NELFE, NEMP1, NEURL4, NEUROG2, NFIC, NFIX, NHLRC1, NISCH, NKAIN2, NOXO1, NR2F6, NREP, NRG3, NRGN, NRTN, NT5DC2, NUCKS1, ODC1, OLFM1, ONECUT3, ORAI1, OSBPL10,
OSBPL1A, OTUD5, OTULIN, P2RX2, P3H3, P3H4, PABPN1, PAIP1, PANX2, PAQR3, PARD6A, PATE2, PAX1, PCBD2, PCF11, PCGF5, PCSK1N, PDCD4, PDGFB, PDIA5, PDSS1, PELI2, PFDN2, PFN2, PHF10,
PHF23, PHLDA1, PHLDA3, PITPNA, PKDCC, PKIG, PLEKHA3, PLEKHO1, PLIN1, PLPP2, PLVAP, PM20D2, POLDIP2, POM121, POM121B, POM121C, PON2, POPDC3, POU4F1, PPA2, PPP1CC, PPP1R14B, PPP1R14C, PPP1R3E, PPP2CB,
PPP2R2D, PPP2R5C, PPP4C, PRADC1, PREB, PRELID3B, PRR3, PSD, PTH1R, PTPN4, PTX3, PURA, PWWP2A, QRICH1, RAB12, RAB21, RAB22A, RAB2A, RAB40C, RAB43, RALY, RAN, RANBP1, RBFOX2, RBM17,
RBMS1, RBMXL2, RCAN1, RCOR2, REEP6, REPS1, REXO2, RGS7, RHEB, RHNO1, RHOBTB3, RIC1, RING1, RND2, RNF115, RNF126, RNF130, RNF149, RNF19B, RNF215, RNF220, RPIA, RPL19, RPL31, RPSA,
RPSA2, RRAGC, RRAS2, RTN2, RTN4R, RUNDC3A, RUNDC3B, RUNX3, RYK, SAMD1, SAP30L, SCRT2, SCX, SEC63, SH3GLB2, SH3RF1, SHF, SIX2, SIX3, SLC16A11, SLC16A6, SLC16A8, SLC1A5, SLC22A17, SLC25A28,
SLC25A33, SLC35A3, SLC39A13, SLC61A1, SMAD2, SMAD7, SMAGP, SMARCAD1, SMARCC1, SMARCC2, SMOX, SMURF1, SNF8, SNRPE, SNTA1, SNTB1, SNX24, SNX3, SOWAHD, SOX1, SOX3, SPATA1, SPATS2, SPG7, SRCAP,
SRP9, SRSF9, SSBP3, SSBP4, SSX2IP, ST3GAL2, ST3GAL5, ST6GALNAC6, ST7, STARD10, STARD3NL, STAU2, STK24, STRADB, SUDS3, SUGCT, SUSD4, SVBP, SYCE2, SYNDIG1L, SYT7, TADA2B, TBC1D25, TBCEL, TBX1,
TCEAL3, TCEAL5, TCF15, TCFL5, TDP2, TEAD1, TERF2, TFEB, TGFBR1, THRA, TIMCC, TLX1, TLX3, TM6SF1, TMBIM4, TMCO6, TMED7, TMED7-TICAM2, TMEFF1, TMEM143, TMEM165, TMEM200B, TMEM240, TMEM243, TMEM259,
TMEM260, TMEM59, TMPO, TNFSF12, TNFSF12-TNFSF13, TOR1A, TPM1, TPST1, TRABD, TRAF4, TRAPPC6B, TRIM3, TRIOBP, TRNP1, TSC22D1, TSEN34, TSG101, TSPAN3, TSPAN33, TTC19, TUSC1, TWIST1, UBA52, UBE2E2, UBE2F,
UBE2I, UBE2M, UBE2Q1, UBE2Q2, UBE2QL1, UBL4A, UBP1, UBTD2, UHRF2, UNCX, UPP2, USP12, VDAC1, VDAC3, VPS37B, VPS37D, VSIG8, VSTM2L, WNT2, WSB2, WT1, WTIP, WWC1, XKR7, YARS2,
YBX2, YBX3, YIF1B, YRDC, YTHDF1, YWHAH, YWHAQ, YWHAZ, ZBTB12, ZCRB1, ZFP91, ZFYVE21, ZIC2, ZMYND12, ZNRF2, ZNRF3, ZSWIM5, ZSWIM6, ZXDA, ZXDB, ZXDC
